# ARRDC3

Organism: Homo sapiens
Source: Enrichr library BioPlex 2017
Set type: proteins that physically interact with the named protein or belong to its complex
Resource: http://bioplex.hms.harvard.edu/

Genes (17):
CUEDC1 HECW2 RNF149 NEDD4 TNFRSF10B PTPRS STXBP4 BMPR1A WWOX FGFR3 CD320 WWP1 CSNK1G3 NEDD4L ZNF593 ITCH IKBIP
